Organism: Homo sapiens
Source: ChEA3 tissue library, colon
Content: genes co-expressed with the factor in samples of this tissue

Co-expressed genes (300):
RPSAP41 ANTXRLP1 RP11-6B6.3 RP3-465N24.5 MOXD2P TRGV1 HMGN2P35 CTXN2 PPP1R2P1 HMGN2P47 NBPF5P OR5BK1P AC016582.2 CTD-2313N18.7 RP11-84A14.6 SPDYE18 AC004381.8 RP11-885B4.2 HSFY2 RP11-403I13.9 RP11-481L19.3 DEFB109D GPR79P ENPP7P3 ENPP7P7
GLUD1P6 RP11-157L3.6 CTC-295J13.3 DEFB109B C5orf67 GIMD1 PGBD4P3 RP11-382B18.5 DEFB131A ENPP7P4 FAM238A RP3-511B24.5 RP11-23J9.7 PDZK1P1 RP11-403I13.4 AC130709.1 RP1-172N19.1 RP11-369J21.13 RP11-15B24.3 CTD-2207L17.1 RP11-303G3.6 RP11-403P17.5 AC131097.4 RP11-119D9.4 RP11-481L19.2
SPINK7 DASS-23B5.1 RFPL1 OR2A1 AC144568.4 AC007228.8 IFITM4P ERLEC1P1 MGAM2 KRT73 RP11-262H14.11 RP13-210D15.4 XX-FW81066F1.2 RP11-204M4.2 KIF28P HMGN2P38 BP-2171C21.2 RPL23AP34 RP11-266K4.1 ZNF883 AC090958.5 OR52H2P ENPP7P2 PTP4A1P6 NUP210P3
MED28P7 PFN1P3 RP11-433C9.3 AC025263.3 CLDN34 RP11-690I21.3 AP005242.1 MRPL35P3 RP11-141C7.5 CEACAM20 RP11-343C2.7 PFN1P6 FAM25BP AC009120.3 RP13-210D15.9 FAM25G RP11-12A20.11 TDH OR8T1P TTC36 STRIP1 PFN1P4 SERTM2 PRSS51 HMGB1P35
RPL13P6 ABCB1 HCG22 SULT1A3 CPLX3 ZNF839P1 PARP4P3 ST3GAL1P1 GRIFIN DEFB109A RP11-1221G12.2 KCNK4 AC007283.4 PZP2P AP002884.2 ENPP7P1 BMS1P2 VPS11 RP11-508N22.9 AC005779.2 AC010642.2 BMS1P7 AC213203.1 RP4-614O4.11 ULK4P2
ZNF705A RP11-74M13.5 CEP164P1 RAB40AL RBMY2EP OR5AH1P CYP4A26P AC114737.3 RP11-100G15.12 RP11-343C2.9 CLEC20A FAM25A GOLGA8M RP11-404P21.9 RP11-553K23.2 CR848007.2 CCDC179 RP4-777O23.3 CTC-250P20.2 ETDB BMS1P4 RP11-727A23.8 AC073135.8 CICP6 ACOT6
CSPG4P13 RP11-50E11.2 RP11-98L12.2 MRPS6P2 RP11-23J9.6 SIGLEC22P RP11-214K3.25 OR52V1P RPS21P4 RP11-106M3.2 PFN1P10 RP11-402G3.5 CD99P1 ZFP92 GABARAPL3 RP11-192I24.1 RP11-586K12.13 RP5-937E21.8 AC018804.6 UBE2Q2P11 RP11-100G15.10 NKX2-2 RP11-113C12.4 AC092835.2 AC055876.1
RP11-1223D19.1 GCSHP3 ADAM20P1 UOX CTD-2547E10.6 TRIM17 HMGN2P27 HNRNPA1P62 SLC6A21P MIPEPP3 RP11-248C1.3 BMS1P3 HCG27 RP11-474N8.9 OR7E13P RP11-64D22.5 PFN1P8 ANKRD18CP RP11-495P10.10 PSPC1P1 RAB28P5 RP11-206L10.8 PPP1R2P2 NIPA2P1 CH17-478G19.2
RP11-440I14.4 ZCCHC18 AC007875.2 CDRT15 UBE2L2 PGA5 KRTAP5-2 AC010547.9 TMED11P KRT89P SMURF2P1 PLGLA RP11-69H7.2 RP11-295P9.13 GJA9 OR14A2 TRIM26BP CTC-459F4.6 RP11-340E6.1 YTHDF3 KRT18P60 AC023908.1 GS1-124K5.8 CCDC192 GLUD1P2
RP11-894J14.5 SEC16B RP11-505K9.4 OR6E1P MT1CP RP11-741G21.1 SCAMP1 CALR4P AF011889.5 RP11-330M2.4 NFATC3 SLC25A24P1 RP4-533D7.3 CSPG4P5 SNX18P26 RBMY2TP RP11-141C7.2 PTCHD3P1 DLGAP2 RP11-123K3.4 RP11-12A20.13 RP11-58C22.1 U82670.9 RP11-697N18.3 RP13-33H18.1
ALG1L2 RP11-392E22.5 RP11-402G3.3 LGALS9DP ACR CCL27 SPTLC1P1 GPR61 BP-2189O9.2 RP11-55J15.2 TRAJ53 R3HDML RP11-572F4.1 ZNF512 ATE1OSP SMIM10L2B RP11-755J8.1 TEX21P NUPR2 LILRP2 PDXDC2P FAM187B2P IMPA1P1 RNF126P1 RP11-551L14.8
FAM27D1 ZNF137P LINC00674 ANOS2P UHRF2P1 ALX3 RP11-231C14.6 RP11-1396O13.1 RP5-875O13.6 RP11-260N14.1 COX7BP2 RP11-353N4.5 AC073464.7 LMAN1L FAM90A2P CLVS2 NPPA RP11-77K12.5 RPL7P42 ZNF705EP NUS1P2 CAPN3 RNF2P1 PDXDC1 RP1-302G2.5

Transcription factor: ZNF550 (zinc finger protein 550)
